GATA2 (GATA binding protein 2)
Homo sapiens, ChEA3, Enrichr query co-occurrence library

Content: the 300 genes that most often appear with the factor in gene lists submitted for enrichment analysis

Co-occurring genes (299):
JUN, EGR1, FOS, BHLHE40, GATA3, NCOA3, MYC, CDKN1A, KLF4, PXDN, ETS1, ID3, CCND1, ID1, DLEC1, TBX3, TINAGL1, DDIT4, EPAS1, HOOK2, ID2, AURKB, PPARG, RUNX1, THBS1,
CPA4, KIT, GATD3, CXCR4, CEBPA, CEBPD, TIMP3, LRIG1, HECA, SMAD6, ATF3, PTP4A3, TFAP2A, TBX2, NR2F2, SGK1, IER3, CLU, GADD45B, TGM2, TAL1, SMAD3, IGFBP3, KLF2, RGS2,
TSC22D3, COL1A1, SOCS2, CYP1B1, NOTCH1, BMP4, MECOM, DDR2, ZFP36, JUNB, HMOX1, APOE, ZBTB16, DUSP12, GADD45A, VIM, GSN, EFNA2, ICAM1, CEBPB, SERPINE1, MYB, MEIS1, ANXA1, FN1,
CCN2, S100A4, FHL2, MGLL, SOX9, SOX4, FOXC1, FLT1, GDF15, IRF1, ETS2, FOSL1, STAT1, CAV1, IGFBP4, EDN1, PLPPR3, MAFB, FANCA, NR4A2, NR3C1, PDGFRA, CAVIN2, HSPB1, AHNAK,
DUSP4, HTRA1, FLI1, DUSP6, LEF1, PRKCH, ADGRG1, TGFBI, CCN1, MRTFA, CCND2, PXMP2, RHOB, FGFR1, CD44, LMO2, AKAP12, PRDM1, TXNIP, EFNB2, COL4A1, PTGS2, TGFBR2, EMP1, MMP2,
STAT3, IGF2, LGALS1, EGFR, PDGFA, FGFR3, CXCL12, BCL6, CD9, HOXA5, COL4A2, TGFBR3, NDRG1, TNS1, MEST, SMAD7, TIMP2, SPARC, BTG2, CAVIN1, MYLK, NFKBIA, ENG, AQP1, COL5A1,
NR4A1, ADM, FOXA1, KRT18, F2R, PDLIM1, MYL9, IFITM3, CD34, CITED2, CSRP1, HIF1A, BCL2, ACTA2, SLC40A1, CXXC1, CELSR1, PRNP, GRB10, HOOK1, PKN1, PDGFRB, BAMBI, PTGS1, ARL4C,
COL18A1, PMAIP1, VSIG2, FOXO1, ESAM, PLPP3, VWF, KLF6, LMNA, CXCL10, IGFBP5, CHEK2, SOCS3, CDKN1C, PRKCSH, JUND, HEY1, EPHA2, THBD, FOSL2, PDGFB, ANXA2, PRSS23, FOXO3, ITM2C,
CA2, IGFBP7, KRT8, VEGFA, SOX17, NRP1, GNG11, PODXL, ERG, EBF1, TCF7L2, CDK6, SMIM29, MEF2C, DAB2, ZFP36L1, TRIB3, LGALS3, GATA6, SOX2, PGF, NPRL3, PBX1, MYBL2, KDR,
SLC2A1, NFIB, ARID5B, ADAMTS1, ERBB3, S100A6, ANK1, SATB1, TNFAIP3, HHEX, CDH5, CKB, NR2F1, NFATC1, ATP1B1, SERPINE2, GATA1, FZR1, HMGA2, ARAP3, FYN, KLF5, CSF1, S1PR1, ANXA3,
FGFR2, HSPG2, NID1, HPGD, ZMIZ1, TEK, ETV1, GNAS, CFH, JAG1, DPYSL2, GHR, EGFL7, ZFHX3, PTPRF, TPM1, CD74, LOXL1, E2F2, SELENOP, NFIX, CDC20, IFITM1, GLI2, FOSB,
FST, DUSP5, PLK2, FSTL1, TRIB1, STAT5A, INSIG1, MYCN, DHRS3, COL1A2, WNT5A, EFNA1, GJA1, NRIP1, ABCA1, GADD45G, EGR2, PHLDA1, TP53, HHAT, LYN, RGCC, IGF1R, IGFBP2
